HOXC5 (homeobox C5)
Homo sapiens, ChEA3 tissue library, liver

Content: genes co-expressed with the factor in samples of this tissue

Co-expressed genes (300):
HOXC6, HOXC9, GPR156, DMRTA2, GRIN2D, KRT81, HOXC13, RP11-546B8.6, CDKN2A, RIMS4, SHISAL1, CDK5R2, PRPF8, TLX3, TCOF1, NUP188, HOXC10, L1CAM, AE000658.25, MYPN, GBX2, LHX5, FOXM1, FOXL2, HCN2,
CBX2, NCOR2, SIX2, RP11-428O23.1, AVPR2, LMO1, BASP1, RABL6, TMEM250, CHRNA9, RRP1B, HNRNPAB, SLC7A5, PLCD3, NONO, HOXC11, JPH3, STXBP1, YBX1, RP11-350O14.18, MGAT5B, ADCY3, NPY4R2, CAD, GABRQ,
CDC25B, LDHB, TKT, NMNAT2, HR, DLX3, POLR2A, NPY4R, CIZ1, CITED1, ANKRD13B, DDX23, SF3A1, RAD21, PRRC2B, ARHGAP39, KRT9, MYO10, CDC6, PDGFRB, AC024162.2, PSMC3IP, IGFL1P1, MPP2, KCNJ12,
SPINK6, RPL8, CYCSP6, ZMYND19, ELF4, GCN1, DPY19L2P5, CRYBA2, KIAA0319, MAML1, CHRM4, NELFB, FIBCD1, BRPF1, CHAF1A, LRFN4, ASPNAT, AKR1B1, SH3GL2, RAD51L3-RFFL, EIF5A, PWP2, NOP2, NSUN2, PGAM5,
PAX4, SMIM45, DLX4, RP11-666O2.4, USP5, PITX1, LARP1, GEMIN4, RP11-31H15.2, SNRNP200, FOXE1, CCT5, LAS1L, LY6K, PTBP1, RHOV, PHF19, KIAA1549, WBP11, PRSS21, MNX1, UHRF1, KMT5AP1, PDXK, CDR2L,
GPRIN1, NDOR1, LLNLR-271C9.1, PSAP, RCC2, IRAK1, CHD3, ASF1B, TSSK5P, DCAF13P2, HCFC1, BCAR3, CALHM3, NUP210, PKN3, PFAS, SENP3, RSPH4A, STIP1, EXOSC2, GNG13, PRRC2A, DHX37, FBXL16, ANKRD63,
SEC16A, AK4P3, ALPG, NACC1, AMTN, PKM, DLX1, QSOX2, TWNK, TRIP13, NCAPD2, PODXL2, LRP8, FOXL2NB, CHAF1B, FOXO6, CDK16, TOR4A, CCDC77, RP11-718M20.5, KIF18B, DYNC2I2, TEX36, HPCAL1, CTD-2571E19.3,
TULP3, ABL1, NEUROG2, A4GALT, ENTR1, BAG1, PPM1G, HDAC1, EFTUD2, RP11-810P12.1, C8orf33, BSG, FNDC10, SLC6A7, TLE2, TRABD2A, UGT1A7, HUWE1, RTL6, GATA2, DPYSL5, MYBL2, GSG1L2, OXCT1, PFN1,
WNT6, TSR1, TEAD4, ULK1, TINCR, ISL2, MCIDAS, SET, PFKM, RP1-290F12.3, MYBBP1A, LMNB2, NKAIN1P1, PRKDC, RP1-85D24.1, GDF1, HNRNPM, DNMT1, NLGN3, PITPNM1, AVPI1, MCM2, DYNC1H1, RRP1, SLC38A1,
FLNA, KIF7, WRAP53, AP000705.6, DROSHA, EIF3B, PPP1R26, C5orf34, RP11-241M13.2, CLSPN, HASPIN, HMGXB3, CTD-2161E19.1, PRKX, INCENP, U2AF1, SNRPCP1, COL6A4P1, PTPRU, SLC12A3, FAM81A, CDC20, CCDC166, PXN, TRAF2,
CH507-42P11.8, RARG, GTF2IRD1, RP5-860F19.8, FLYWCH2, VIT, BARHL1, SNAPC4, WDR4, ASTN1, RP11-434D2.9, DHX30, CH17-8C20.4, POLD1, TRIM28, BEGAIN, PTPRS, COLGALT1, PIK3C2B, SETD1B, ABCB9, FGD1, AC073415.2, TRIM16L, C1QTNF6,
PRICKLE3, KPNB1, RP11-12A20.4, MCM3, RNF212, HOXC8, MSLNL, CDC45, LRRC26, ADGRL1, RP11-849F2.7, CDKN2B, KHSRP, DBF4B, NME2, EIF1P4, PLCB3, CAMSAP1, RP11-554D14.4, ADRM1, RP11-573D15.1, GTSE1, DHX33, TRAIP, HROB
